# regulation of mRNA processing

Organism: Bos taurus
Source: Gene Ontology annotations
Aspect: biological process
Evidence codes: IBA biological aspect of ancestor; IEA electronic annotation; ISS sequence or structural similarity

Any process that modulates the frequency, rate or extent of mRNA processing, those processes involved in the conversion of a primary mRNA transcript into a mature mRNA prior to its translation into polypeptide.

Genes annotated directly (4):
- ALKBH5 (alkB homolog 5, RNA demethylase): acts upstream of or within, ISS
- DHX9 (DExH-box helicase 9): involved in, IEA; ISS; IBA
- PTCD2 (pentatricopeptide repeat domain 2): involved in, IEA; ISS; IBA
- SRPK3 (SRSF protein kinase 3): involved in, IBA

Genes annotated directly: involved in, IEA (5):
HDAC7, SAP18, SRPK1, KAT8, MAGOH

Further genes annotated to more specific terms (73):
SRSF6, DDX5, RBM7, KHDRBS3, JMJD6, CCNL1, QKI, NCBP1, SRRM1, PUF60, H1-2, RBM47, RPS6KB1, TIA1, DDX17, SNW1, EIF4A3, NSRP1, PCBP4, SRSF1, RNPS1, RBM15, THUMPD2, CCNL2, NOVA2,
NCBP2, MYOD1, RBM11, METTL16, CSTF3, LARP7, RBM14, RBM8A, DHX36, KHDRBS1, HNRNPA1, ARGLU1, RBFOX2, WTAP, CLP1, FMR1, C1QBP, TRA2B, RBM4, DAZAP1, PTBP1, RBMXL2, SRRM4, RBM20, RBM25,
H1-3, CDC73, RBM5, NUP98, CELF3, SRSF2, RBFOX3, SRSF3, SRSF7, RBM15B, AHCYL1, SRSF10, CDK9, THRAP3, HNRNPK, CDK11, RBFOX1, SON, RBM24, SMU1, SRSF12, KHDRBS2, CELF5

Identifier: GO:0050684
Parent terms: is a regulation of mRNA metabolic process
Regulates: regulates mRNA processing
Child terms with annotated genes: regulation of mRNA 3'-end processing (8); regulation of mRNA splicing, via spliceosome (68); positive regulation of mRNA processing (12); negative regulation of mRNA processing (11)
